Organism: Sus scrofa
Source: Gene Ontology annotations
Aspect: molecular function
Evidence codes: IBA biological aspect of ancestor

Genes annotated directly: enables, IBA (6):
DUSP10 DUSP16 DUSP6 DUSP8 DUSP9 POC1A

GO term: MAP kinase tyrosine phosphatase activity
Catalysis of the reaction: MAP kinase tyrosine phosphate + H2O = MAP kinase tyrosine + phosphate.
Identifier: GO:0033550
Synonyms: tyrosine-specific MAP kinase phosphatase activity
Parent terms: is a protein tyrosine phosphatase activity; is a MAP kinase phosphatase activity
